# hindgut

Organism: Drosophila melanogaster
Source: Alliance of Genome Resources curated wild-type expression
Further genes annotated only to more specific terms: 1228

A posterior part of the alimentary canal derived from the ectoderm. It extends anteriorly from close to the point of attachment of the Malpighian tubules to the anus. It is lined on its luminal side by an impermeable cuticle (Skaer, 1993).

Genes expressed here (23):
- bin (biniou): (embryonic stage 16, immunohistochemistry) PMID:11691840
- bond (james bond): (adult stage, in situ reporter) PMID:26369287
- byn (brachyenteron): (adult stage, in situ reporter) PMID:10476966
- cad (caudal): (larval stage, in situ reporter) PMID:10446270
- Cat (Catalase): (embryonic stage, immunohistochemistry) PMID:15101064; (pharate adult stage P15(ii), immunohistochemistry) PMID:15101064; 41 more
- crb (crumbs): (embryonic stage 16, immunohistochemistry) PMID:9609826
- D (Dichaete): (embryonic stage 11, immunohistochemistry) PMID:11731252; (embryonic stage 16, immunohistochemistry) PMID:11731252; 11 more
- dome (domeless): (embryonic stage 14, in situ reporter) PMID:16277982; (embryonic stage 14, RNA in situ) PMID:16277982
- eve (even skipped): (adult stage, in situ reporter) PMID:10446270
- fkh (fork head): (embryonic stage 15, RNA in situ) PMID:9609826
- ITP (Ion transport peptide): (third instar - partially cleared gut stage, immunohistochemistry) PMID:18418898; (pupal stage P5(ii), immunohistochemistry) PMID:18418898; 39 more
- Moca-cyp (Moca-cyp): (embryonic stage 16, immunohistochemistry) PMID:12154086; (embryonic stage 17, immunohistochemistry) PMID:12154086; 3 more
- PCNA (Proliferating cell nuclear antigen): (embryonic stage 13, RNA in situ) PMID:11118880
- Pdp1 (PAR-domain protein 1): (embryonic stage 14, RNA in situ) PMID:9409684
- RnrS (Ribonucleoside diphosphate reductase small subunit): (embryonic stage 13, RNA in situ) PMID:11118880
- Sox14 (Sox box protein 14): (prepupal stage P1, immunohistochemistry) PMID:20803583
- upd1 (unpaired 1): (embryonic stage 14, RNA in situ) PMID:16277982
- upd2 (unpaired 2): (embryonic stage 11, RNA in situ) PMID:16277982
- vvl (ventral veins lacking): (embryonic stage 14, RNA in situ) PMID:16277982
- wg (wingless): (embryonic stage 13, immunohistochemistry) PMID:1973634
- yemG3b (yema gene 3b): (prepupal stage, RNA in situ) PMID:1699639; (pharate adult stage P12(ii), RNA in situ) PMID:1699639; 29 more
- yemG3c (yema gene 3c): (pharate adult stage P11, RNA in situ) PMID:1699639; (pupal stage P7, RNA in situ) PMID:1699639; 29 more
- yemG4 (yema gene 4): (prepupal stage P1, RNA in situ) PMID:1699639; (pharate adult stage P9, RNA in situ) PMID:1699639; 29 more

Identifier: FBbt:00005384
Parent terms: is a multi-tissue structure; is a gut section
Child terms with annotated genes: embryonic/larval hindgut (273); adult hindgut (40); hindgut muscle cell (2); embryonic hindgut (980); rectum (76); anal pad (353); pylorus (2); ileum (6); hindgut epithelium (5)
